KCTD5 (Homo sapiens): relations recorded in curated interaction databases

KCTD5 interacts with ARHGDIA (BioGRID) [PMID 32876072]; ARRDC1 (BioGRID) [PMID 26186194, 33961781]; CD1A (IntAct/BioGRID) [PMID 21988832]; CD274 (BioGRID) [PMID 36376293]; CDK7 (BioGRID) [PMID 36042349]; CFAP410 (IntAct/BioGRID) [PMID 27173435]; CFTR (IntAct) [PMID 36012204]; CNRIP1 (BioGRID) [PMID 26186194, 33961781]; CUL2 (IntAct/BioGRID) [PMID 17353931]; CUL3 (IntAct/BioGRID) [PMID 18573101, 21145461, 24747150, 26334369, 28963344, 32876072 and 4 more]; CYLD (BioGRID) [PMID 27591049]; DDRGK1 (BioGRID) [PMID 32807901]; DDX24 (BioGRID) [PMID 35864588]; DGCR8 (BioGRID) [PMID 33961781]; EGLN3 (BioGRID) [PMID 26972000]; ELF3 (IntAct) [PMID 17353931]; EP300 (IntAct/BioGRID) [PMID 21988832]; ESR1 (BioGRID) [PMID 33731348]; FAM193B (BioGRID) [PMID 26188516]; FAS (BioGRID) [PMID 34917906]; FBP1 (BioGRID) [PMID 32041737]; FBXW7 (BioGRID) [PMID 36159747]; FGFR1 (IntAct/BioGRID) [PMID 31980649]; FZR1 (BioGRID) [PMID 33306668]; GAN (BioGRID) [PMID 26460568].
KCTD5 interacts with GIT2 (IntAct/BioGRID) [PMID 21988832]; GJA1 (BioGRID) [PMID 35391932]; GNB1 (BioGRID) [PMID 34342229]; GNB2 (BioGRID) [PMID 34342229]; GNB4 (BioGRID) [PMID 34342229]; GNG12 (BioGRID) [PMID 34342229]; GNG2 (BioGRID) [PMID 33961781]; GNG7 (BioGRID) [PMID 34342229]; GORASP2 (BioGRID/HPRD) [PMID 16501559, 19361449]; GRK5 (BioGRID) [PMID 22952844]; HSPA5 (BioGRID) [PMID 36042349]; ILK (IntAct) [PMID 17353931]; KCND2 (IntAct/BioGRID) [PMID 28514442, 33961781]; KCTD17 (IntAct/BioGRID) [PMID 26186194, 28514442, 33961781, 34342229]; KCTD2 (BioGRID) [PMID 34342229]; MAFB (BioGRID) [PMID 31822558]; MCM7 (BioGRID) [PMID 26188516]; MN1 (BioGRID) [PMID 31839203]; MYBBP1A (BioGRID) [PMID 33961781]; NEK6 (IntAct/BioGRID) [PMID 21988832]; NFX1 (BioGRID) [PMID 31059266]; NHERF1 (BioGRID) [PMID 33961781]; NHERF2 (IntAct/BioGRID) [PMID 27173435, 33961781]; NPM1 (BioGRID) [PMID 23402259, 33961781]; NUDCD2 (BioGRID) [PMID 32665550].
KCTD5 interacts with NXF1 (IntAct/BioGRID) [PMID 21988832]; PAGE4 (BioGRID) [PMID 32698014]; PAN2 (BioGRID) [PMID 23398456]; PDZK1 (BioGRID) [PMID 28514442, 33961781]; PDZK1P1 (IntAct) [PMID 28514442]; POLK (IntAct/BioGRID) [PMID 26496610]; PRDX2 (IntAct/BioGRID) [PMID 27173435]; PRKAB2 (IntAct/BioGRID) [PMID 21988832]; PRKCZ (BioGRID) [PMID 29491746]; PRKN (BioGRID) [PMID 35256949]; PTPRR (IntAct/BioGRID) [PMID 31980649]; RANBP9 (BioGRID) [PMID 35833506]; RAPGEF2 (BioGRID) [PMID 25332235]; RARA (BioGRID) [PMID 23402259, 33961781]; RC3H1 (BioGRID) [PMID 30209976]; RC3H2 (BioGRID) [PMID 30209976]; RECQL4 (BioGRID) [PMID 29229926]; REPIN1 (BioGRID) [PMID 33961781]; RIGI (BioGRID) [PMID 32513696]; RPL18A (BioGRID) [PMID 33961781]; RPL7A (BioGRID) [PMID 33961781]; RPUSD4 (BioGRID) [PMID 33961781]; SMURF1 (BioGRID) [PMID 23184937]; SNAI1 (BioGRID) [PMID 29331416]; SNX27 (BioGRID) [PMID 34315543].
KCTD5 interacts with SOX2 (IntAct/BioGRID) [PMID 23667531]; SRSF1 (BioGRID) [PMID 33961781]; TMEM45A (BioGRID) [PMID 33961781]; TNF (BioGRID) [PMID 27545878]; TP63 (BioGRID) [PMID 29782646]; TRIM67 (BioGRID) [PMID 36215168]; TRIP6 (IntAct/BioGRID) [PMID 17353931]; UBE2M (BioGRID) [PMID 28581483]; UBQLN2 (BioGRID) [PMID 30442662]; UFL1 (BioGRID) [PMID 32807901]; XPO1 (BioGRID) [PMID 26673895]; ZNF692 (BioGRID) [PMID 33961781]; ZNF711 (BioGRID) [PMID 26188516]; ZRANB1 (BioGRID) [PMID 35944360].